Organism: Rattus norvegicus
Source: Gene Ontology annotations
Aspect: biological process
Evidence codes: ISO sequence orthology; ISS sequence or structural similarity

Genes annotated directly (6):
- Zp2 (zona pellucida glycoprotein 2): involved in, ISO
- Bcl3 (BCL3, transcription coactivator): acts upstream of or within, ISO
- Exo1 (exonuclease 1): acts upstream of or within, ISO
- Cd81 (Cd81 molecule): involved in, ISS; ISO
- Zp3 (zona pellucida glycoprotein 3): involved in, ISS; ISO
- Fcmr (Fc mu receptor): involved in, ISS; ISO

Further genes annotated to more specific terms (15):
C1qa, C1qb, C1qc, C1r, C1s, C2, C3, C4a, C4b, C5, Cfb, Crp, ENSRNOG00000070986, Igg-2a, Igh-6

GO term: humoral immune response mediated by circulating immunoglobulin
An immune response dependent upon secreted immunoglobulin. An example of this process is found in Mus musculus.
Identifier: GO:0002455
Synonyms: circulating antibody mediated immune response; circulating immunoglobulin mediated immune response; humoral immune response mediated by circulating antibody
Parent terms: is a humoral immune response; is a immunoglobulin mediated immune response
Child terms with annotated genes: complement activation, classical pathway (15)
